li-fraumeni syndrome
Homo sapiens, Harmonizome dataset DISEASES Text-mining Gene-Disease Association Evidence Scores

An autosomal dominant disease characterized by increases risk of developing several types of cancer, including breast cancer, osteosarcomata and soft tissue sarcomata. (Human Disease Ontology, DOID_3012)

Set type: disease
Association: gene-disease associations from automated text-mining of biomedical literature
Measurement: association by text-mining

Genes (71):
TP53 BRCA1 CHEK2 BRCA2 MDM2 AHSA1 RECQL4 ATM CDKN2A PTEN TRAF3 ACTL6A PLAAT3 NF1 DDB2 XPC RALBP1 SH3RF1 XPA MTA3 CDC25C GABPB1 MSH2 SMARCB1 DYRK2
BRD7 C11orf40 DICER1 CDKN1A MEN1 SESN2 DEPTOR IRF7 VRK1 PDE11A TRRAP MLH1 RB1 DCTD GTF2H4 TRIB1 TOP2B CREG1 PALLD CDH1 GADD45A MAP3K1 CDKN2B PPM1D ERBB2
MSH6 DNMT3B HRAS BAX KCNJ5 PPP1R12A IGFBP7 FAXDC2 RFC2 WRN CDK4 DVL1 MDM4 SDHAF2 CASP10 YAP1 ABCG8 CDKN2C PRIMA1 H2AX KDM1A
